GO term: malonyl-CoA biosynthetic process
Species: Escherichia coli K-12
Database: Gene Ontology annotations
Description: The chemical reactions and pathways resulting in the formation of malonyl-CoA, the S-malonyl derivative of coenzyme A.
Identifier: GO:2001295
Synonyms: malonyl-CoA anabolism; malonyl-CoA biosynthesis; malonyl-CoA formation; malonyl-CoA synthesis
Parent terms: is a acyl-CoA biosynthetic process; is a malonyl-CoA metabolic process
Aspect: biological process
Evidence codes: IBA biological aspect of ancestor; IDA direct assay; IEA electronic annotation

Genes annotated directly (4):
- accC (biotin carboxylase): involved in, IDA PMID:15066985; IEA
- accB (biotin carboxyl carrier protein): involved in, IDA PMID:15066985
- accD (acetyl-CoA carboxyltransferase subunit beta): involved in, IDA PMID:15066985; IBA; IEA
- accA (acetyl-CoA carboxyltransferase subunit alpha): involved in, IDA PMID:15066985; IBA; IEA

Complexes and other annotated entities (1):
- Acetyl-CoA carboxylase complex: involved in, IDA PMID:15066985
